# guanylate kinase activity

Organism: Homo sapiens
Source: miEAA, miRPathDB GO Molecular function mature

microRNAs (1):
- hsa-miR-203a-3p
